# Ehmt2 (euchromatic histone lysine N-methyltransferase 2)

Organism: Mus musculus
Source: TFLink, small-scale evidence

Targets (6):
- Fgf21 (fibroblast growth factor 21): inferred by curator [TRRUST]; PMID 23283977, 29087512
- Ccnd1 (cyclin D1): inferred by curator [TRRUST]; PMID 29087512, 19010785
- Pparg (peroxisome proliferator activated receptor gamma): inferred by curator [TRRUST]; PMID 29087512, 23178591
- Wnt10a (WNT family member 10A): inferred by curator [TRRUST]; PMID 29087512, 23178591
- Pou5f1 (POU domain, class 5, transcription factor 1): inferred by curator [TRRUST]; PMID 18535151, 29087512
- Cdkn1a (cyclin dependent kinase inhibitor 1A): inferred by curator [TRRUST]; PMID 19056828, 29087512
